Organism: Danio rerio
Source: FishEnrichr library GO Biological Process GeneRIF Predicted zscore
Set type: genes predicted for the term from their co-expression with genes already linked to it

Genes (121):
ctnna1 cfdp1 fbl gdf9 dhfr sass6 irag2 uhrf1 gar1 metap2b ncaph dkc1 pip5k1aa jmjd6 plrg1 anln aspm brca2 micall2b racgap1 ncapd2 wee1 sox19a tbp nucleolin
aurka slc2a10 cdh1 ctsba tdgf1 cdc25b bmb hells unga lnx2b desi2 wnt8a kif11 prmt6 tor1 bmp15 rarab cdt1 lmo7b foxh1 cdk2 snu13b caprin2 ryk snai1a
ezh2 cep72 pak4 cdk1 dvl2 ddx39ab ctcf asz1 plk1 avd tbx16 kri1 llgl1 ccnb2 sox11b elavl2 buc mylipa mid1ip1l cnot8 tnpo2a chd7 cyp11a1.1 ccnb1 rac1a
aurkb sall4 dpy30 apela ttk sae1 esco2 nusap1 micall2a selenoh gdf3 smad5 vangl2 arf5 cenpw top2a mkks dnmt1 dtl ruvbl2 nolc1 prim1 ruvbl1 hcfc1a rbpja
tmprss4a pcna pou5f3 smyd5 gspt1l sox19b ccne1 ccnd1 nanog hdac1 utp25 epcam smarca4a nup62l ssrp1a hmmr ror2 ddx27 tp53 elavl1a piwil2

Set: protein-DNA complex assembly (GO:0065004)
